Organism: Mus musculus
Source: Gene Ontology annotations
Aspect: biological process
Evidence codes: IDA direct assay; IEA electronic annotation; IEP expression pattern; ISO sequence orthology; ISS sequence or structural similarity

Genes annotated directly (10):
- Pid1 (phosphotyrosine interaction domain containing 1): involved in, IDA PMID:19894142
- Gck (glucokinase): involved in, ISO
- Lep (leptin): involved in, ISS; IEA; ISO
- Pten (phosphatase and tensin homolog): involved in, ISO
- Nr4a3 (nuclear receptor subfamily 4, group A, member 3): involved in, IDA PMID:19523439
- Inhbb (inhibin beta-B): involved in, IEP PMID:19491194
- Ca3 (carbonic anhydrase 3): involved in, IEA
- Ccna2 (cyclin A2): involved in, IEA
- Fgb (fibrinogen beta chain): involved in, IEA
- Stat3 (signal transducer and activator of transcription 3): involved in, ISS; ISO

Further genes annotated to more specific terms (9):
Acbd7, Adipor1, Bbs2, Bbs4, Lepr, Mkks, Prmt2, Sirt1, Ugcg

GO term: cellular response to leptin stimulus
Any process that results in a change in state or activity of a cell (in terms of movement, secretion, enzyme production, gene expression, etc.) as a result of a leptin stimulus. Leptin is a hormone manufactured primarily in the adipocytes of white adipose tissue, and the level of circulating leptin is directly proportional to the total amount of fat in the body. It plays a key role in regulating energy intake and energy expenditure, including appetite and metabolism.
Identifier: GO:0044320
Parent terms: is a cellular response to hormone stimulus; is a response to leptin
Child terms with annotated genes: leptin-mediated signaling pathway (11)
